ATF3 (activating transcription factor 3) (part 2 of 5)
Homo sapiens, TFLink, small- and large-scale evidence

Targets, continued:
CTBS, CTC1, CTCF, CTCFL, CTDNEP1, CTDP1, CTDSP1, CTDSP2, CTDSPL, CTDSPL2, CTF1, CTH, CTHRC1, CTIF, CTNNA1, CTNNA2, CTNNA3, CTNNAL1, CTNNB1, CTNNBIP1, CTNNBL1, CTNND1, CTNND2, CTNS, CTPS1,
CTPS2, CTR9, CTRB1, CTRB2, CTRC, CTSA, CTSB, CTSC, CTSD, CTSF, CTSH, CTSK, CTSL, CTSO, CTSS, CTSV, CTSW, CTSZ, CTTN, CTTNBP2, CTTNBP2NL, CTU1, CTU2, CTXN1, CUEDC1,
CUEDC2, CUL1, CUL2, CUL3, CUL4A, CUL4B, CUL5, CUL7, CUL9, CUTA, CUTC, CUX1, CWC15, CWC22, CWC25, CWC27, CWF19L1, CWF19L2, CX3CR1, CXADR, CXCL12, CXCL16, CXCL17, CXCL2, CXCL5,
CXCL8, CXCR1, CXCR4, CXCR6, CXorf38, CXorf58, CXorf65, CXXC1, CXXC4, CXXC5, CYB561, CYB561A3, CYB561D1, CYB561D2, CYB5A, CYB5B, CYB5D1, CYB5D2, CYB5R1, CYB5R2, CYB5R3, CYB5R4, CYB5R5, CYBA, CYBC1,
CYBRD1, CYC1, CYCS, CYFIP1, CYFIP2, CYGB, CYLD, CYP11A1, CYP17A1, CYP19A1, CYP1A1, CYP1B1, CYP20A1, CYP24A1, CYP26A1, CYP26B1, CYP26C1, CYP27B1, CYP2B6, CYP2C19, CYP2C8, CYP2C9, CYP2D7, CYP2E1, CYP2J2,
CYP2R1, CYP2S1, CYP2U1, CYP39A1, CYP3A4, CYP3A43, CYP3A5, CYP3A7, CYP46A1, CYP4A11, CYP4B1, CYP4F11, CYP4F12, CYP4F2, CYP4F22, CYP4F3, CYP4V2, CYP4X1, CYP51A1, CYP7A1, CYP8B1, CYREN, CYRIA, CYRIB, CYSRT1,
CYSTM1, CYTH1, CYTH2, CYTH3, CYTH4, CYTIP, CYTL1, CZIB, D2HGDH, DAAM1, DAAM2, DAB1, DAB2, DAB2IP, DACT1, DACT3, DAD1, DAG1, DAGLA, DAGLB, DALRD3, DAND5, DAO, DAP, DAP3,
DAPK1, DAPK2, DAPK3, DAPL1, DAPP1, DARS1, DARS2, DAW1, DAXX, DAZAP1, DAZAP2, DAZL, DBF4, DBF4B, DBI, DBN1, DBNDD1, DBNDD2, DBNL, DBP, DBT, DBX2, DCAF1, DCAF11, DCAF12,
DCAF12L2, DCAF13, DCAF15, DCAF16, DCAF17, DCAF4, DCAF5, DCAF6, DCAF7, DCAF8, DCAKD, DCBLD1, DCBLD2, DCD, DCDC2, DCDC2B, DCHS1, DCK, DCLK1, DCLK2, DCLRE1A, DCLRE1B, DCLRE1C, DCP1A, DCP1B,
DCP2, DCPH1, DCST2, DCSTAMP, DCT, DCTD, DCTN1, DCTN2, DCTN3, DCTN4, DCTN5, DCTN6, DCTPP1, DCUN1D1, DCUN1D2, DCUN1D3, DCUN1D4, DCUN1D5, DCXR, DDA1, DDAH1, DDAH2, DDB1, DDB2, DDC,
DDHD1, DDHD2, DDI2, DDIAS, DDIT3, DDIT4, DDN, DDO, DDOST, DDR1, DDR2, DDRGK1, DDX1, DDX10, DDX11, DDX17, DDX18, DDX19A, DDX19B, DDX21, DDX23, DDX24, DDX25, DDX27, DDX28,
DDX31, DDX39A, DDX39B, DDX3X, DDX4, DDX41, DDX42, DDX46, DDX47, DDX49, DDX5, DDX50, DDX51, DDX52, DDX53, DDX54, DDX55, DDX56, DDX59, DDX6, DDX60, DDX60L, DEAF1, DECR1, DECR2,
DEDD, DEDD2, DEF6, DEF8, DEFB1, DEFB124, DEFB135, DEGS1, DEGS2, DEK, DELE1, DEMA1, DENND10, DENND1A, DENND1B, DENND1C, DENND2A, DENND2B, DENND2C, DENND2D, DENND3, DENND4A, DENND4B, DENND4C, DENND5A,
DENND5B, DENND6A, DENND6B, DENR, DEPDC1, DEPDC1B, DEPDC4, DEPDC5, DEPDC7, DEPP1, DERA, DERL1, DERL2, DERL3, DERPC, DESI1, DESI2, DET1, DEXI, DFFA, DFFB, DGAT1, DGAT2, DGCR2, DGCR6L,
DGCR8, DGKA, DGKD, DGKE, DGKG, DGKQ, DGKZ, DGLUCY, DGUOK, DHCR24, DHCR7, DHDDS, DHDH, DHFR, DHFR2, DHODH, DHPS, DHRS1, DHRS11, DHRS12, DHRS13, DHRS2, DHRS3, DHRS4, DHRS4L2,
DHRS7, DHRS7B, DHRS9, DHRSX, DHTKD1, DHX15, DHX16, DHX29, DHX30, DHX32, DHX33, DHX34, DHX35, DHX36, DHX37, DHX38, DHX40, DHX57, DHX58, DHX8, DHX9, DIABLO, DIAPH1, DIAPH2, DIAPH3,
DICER1, DIDO1, DIMT1, DIO1, DIO2, DIP2A, DIP2B, DIP2C, DIP2C-AS1, DIPK1A, DIPK1B, DIPK2A, DIRAS1, DIRAS2, DIRAS3, DIS3, DIS3L, DIS3L2, DISC1, DISP2, DISP3, DIXDC1, DKC1, DKFZp434P228, DKK1,
DKK2, DKK3, DKK4, DKKL1, DLAT, DLC1, DLD, DLEC1, DLEU1, DLG1, DLG2, DLG4, DLG5, DLGAP1, DLGAP2, DLGAP4, DLGAP5, DLK2, DLL1, DLL3, DLL4, DLST, DLX1, DLX2, DLX3,
DLX4, DLX5, DMAC2, DMAC2L, DMAP1, DMBX1, DMC1, DMD, DMGDH, DMKN, DMPK, DMRT1, DMRTA1, DMRTA2, DMTF1, DMTN, DMWD, DMXL1, DMXL2, DNA2, DNAAF1, DNAAF10, DNAAF11, DNAAF19, DNAAF2,
DNAAF3, DNAAF4, DNAAF5, DNAAF8, DNAAF9, DNAH11, DNAH12, DNAH14, DNAH17, DNAH2, DNAH6, DNAH7, DNAH8, DNAH9, DNAI1, DNAI2, DNAI3, DNAI4, DNAI7, DNAJA1, DNAJA2, DNAJA3, DNAJA4, DNAJB1, DNAJB11,
DNAJB12, DNAJB14, DNAJB2, DNAJB4, DNAJB5, DNAJB6, DNAJB8, DNAJB9, DNAJC1, DNAJC10, DNAJC11, DNAJC12, DNAJC13, DNAJC14, DNAJC16, DNAJC17, DNAJC18, DNAJC19, DNAJC2, DNAJC21, DNAJC24, DNAJC25, DNAJC25-GNG10, DNAJC27, DNAJC28,
DNAJC3, DNAJC30, DNAJC4, DNAJC5, DNAJC5G, DNAJC6, DNAJC7, DNAJC8, DNAJC9, DNAL1, DNAL4, DNALI1, DNASE1, DNASE1L1, DNASE1L3, DNASE2, DNASE2B, DNER, DNHD1, DNLZ, DNM1, DNM1L, DNM2, DNM3, DNMBP,
DNMT1, DNMT3A, DNMT3B, DNPEP, DNPH1, DNTTIP1, DNTTIP2, DOC2A, DOC2B, DOCK1, DOCK10, DOCK11, DOCK2, DOCK3, DOCK4, DOCK5, DOCK6, DOCK7, DOCK8, DOCK8-AS1, DOCK9, DOHH, DOK1, DOK3, DOK7,
DOLK, DOLPP1, DONSON, DOP1A, DOP1B, DORIP1, DOT1L, DPAGT1, DPCD, DPEP1, DPF1, DPF2, DPF3, DPH1, DPH2, DPH3, DPH5, DPH6, DPH7, DPM1, DPM2, DPM3, DPP3, DPP4, DPP6,
DPP7, DPP8, DPP9, DPY19L1, DPY19L2, DPY19L3, DPY19L4, DPY30, DPYD, DPYSL2, DPYSL3, DPYSL5, DR1, DRAM1, DRAM2, DRAP1, DRC1, DRC10, DRC11L, DRC12, DRC2, DRC3, DRC4, DRC5, DRC7,
DRC8, DRC9, DRD1, DRD2, DRD4, DRG1, DRG2, DROSHA, DRP2, DSC2, DSC3, DSCAM, DSCAML1, DSCC1, DSE, DSG2, DSN1, DSP, DST, DSTN, DSTYK, DTD1, DTD2, DTHD1, DTL,
DTNA, DTNB, DTNBP1, DTWD1, DTWD2, DTX1, DTX2, DTX3, DTX3L, DTX4, DTYMK, DUOX1, DUOXA1, DUS1L, DUS2, DUS3L, DUS4L, DUSP1, DUSP10, DUSP11, DUSP12, DUSP13B, DUSP14, DUSP15, DUSP16,
DUSP18, DUSP19, DUSP2, DUSP22, DUSP23, DUSP28, DUSP3, DUSP4, DUSP5, DUSP6, DUSP7, DUSP8, DUT, DVL1, DVL2, DVL3, DXO, DYDC1, DYM, DYNC1H1, DYNC1I2, DYNC1LI1, DYNC1LI2, DYNC2H1, DYNC2I1,
DYNC2I2, DYNC2LI1, DYNLL1, DYNLL2, DYNLRB1, DYNLRB2, DYNLT1, DYNLT2, DYNLT2B, DYNLT3, DYNLT4, DYRK1A, DYRK1B, DYRK2, DYRK3, DYRK4, DYSF, DZANK1, DZIP1, DZIP1L, DZIP3, E2F1, E2F2, E2F3, E2F4,
E2F5, E2F6, E2F7, E2F8, E4F1, EAF1, EAF2, EAPP, EARS2, EBAG9, EBF1, EBF2, EBF3, EBF4, EBI3, EBLN1, EBLN2, EBNA1BP2, EBP, EBPL, ECD, ECE1, ECE2, ECH1, ECHDC1,
ECHDC2, ECI1, ECI2, ECM1, ECM2, ECPAS, ECSIT, ECT2, EDARADD, EDC3, EDC4, EDEM1, EDEM2, EDEM3, EDF1, EDN1, EDN2, EDNRB, EDRF1, EEA1, EED, EEF1A1, EEF1A2, EEF1AKMT1, EEF1AKMT2,
EEF1AKMT3, EEF1AKMT4, EEF1AKMT4-ECE2, EEF1B2, EEF1D, EEF1E1, EEF1E1-BLOC1S5, EEF1G, EEF2, EEF2K, EEF2KMT, EEFSEC, EEIG1, EEIG2, EEPD1, EFCAB10, EFCAB11, EFCAB12, EFCAB13, EFCAB14, EFCAB5, EFCAB6, EFCAB7, EFEMP1, EFEMP2,
EFHB, EFHC1, EFHC2, EFHD1, EFHD2, EFL1, EFNA1, EFNA2, EFNA3, EFNA4, EFNA5, EFNB1, EFNB2, EFR3A, EFR3B, EFTUD2, EGF, EGFR, EGLN1, EGLN2, EGLN3, EGR1, EGR2, EGR3, EGR4,
EHBP1, EHBP1L1, EHD1, EHD2, EHD3, EHD4, EHF, EHHADH, EHMT1, EHMT2, EI24, EID1, EID2, EID2B, EID3, EIF1, EIF1AD, EIF1AX, EIF1AY, EIF1B, EIF2A, EIF2AK1, EIF2AK3, EIF2AK4, EIF2B1,
EIF2B2, EIF2B3, EIF2B4, EIF2B5, EIF2D, EIF2S1, EIF2S2, EIF2S3, EIF2S3B, EIF3A, EIF3B, EIF3D, EIF3E, EIF3F, EIF3G, EIF3H, EIF3I, EIF3J, EIF3K, EIF3L, EIF3M, EIF4A1, EIF4A2, EIF4A3, EIF4B,
EIF4E, EIF4E1B, EIF4E2, EIF4E3, EIF4EBP1, EIF4EBP2, EIF4EBP3, EIF4ENIF1, EIF4G1, EIF4G2, EIF4G3, EIF4H, EIF5, EIF5A, EIF5A2, EIF5B, EIF6, EIPR1, ELAC1, ELAC2, ELANE, ELAPOR1, ELAPOR2, ELAVL1, ELAVL2,
ELAVL3, ELF1, ELF2, ELF3, ELF4, ELFN2, ELK1, ELK3, ELK4, ELL, ELL2, ELL3, ELMO1, ELMO2, ELMO3, ELMOD2, ELMOD3, ELN, ELOA, ELOA2, ELOB, ELOC, ELOF1, ELOVL1, ELOVL2,
ELOVL3, ELOVL4, ELOVL5, ELOVL6, ELOVL7, ELP1, ELP2, ELP3, ELP4, ELP5, ELP6, EMC1, EMC10, EMC2, EMC3, EMC4, EMC6, EMC7, EMC8, EMC9, EMD, EME1, EME2, EMG1, EMILIN2,
EML1, EML2, EML3, EML4, EML5, EML6, EMP1, EMP2, EMP3, EMSY, EMX1, EMX2, EN1, EN2, ENAH, ENC1, ENDOD1, ENDOG, ENDOU, ENDOV, ENGASE, ENHO, ENKD1, ENKUR, ENO1,
ENO2, ENO3, ENO4, ENOPH1, ENOSF1, ENOX1, ENOX2, ENPEP, ENPP1, ENPP2, ENPP3, ENPP4, ENPP5, ENPP6, ENSA, ENTHD1, ENTPD2, ENTPD3, ENTPD4, ENTPD5, ENTPD6, ENTPD7, ENTPD8, ENTR1, ENTREP2,
ENTREP3, ENY2, EOGT, EOLA1, EOLA2, EP300, EP400, EP400P1, EPAS1, EPB41, EPB41L1, EPB41L2, EPB41L3, EPB41L4A, EPB41L4B, EPB41L5, EPC1, EPC2, EPCAM, EPDR1, EPG5, EPHA1, EPHA10, EPHA2, EPHA3,
EPHA4, EPHA5, EPHA6, EPHA7, EPHB1, EPHB2, EPHB3, EPHB4, EPHB6, EPHX1, EPHX2, EPHX4, EPM2A, EPM2AIP1, EPN1, EPN2, EPN3, EPOP, EPOR, EPPIN, EPPK1, EPRS1, EPS15, EPS15L1, EPS8,
EPS8L1, EPS8L2, EPSTI1, ERAL1, ERAP1, ERAP2, ERBB2, ERBB3, ERBB4, ERBIN, ERC1, ERC2, ERCC1, ERCC2, ERCC3, ERCC4, ERCC5, ERCC6, ERCC6L, ERCC6L2, ERCC8, EREG, ERF, ERFE, ERG,
ERG28, ERGIC1, ERGIC2, ERGIC3, ERH, ERI1, ERI2, ERI3, ERICH1, ERICH5, ERICH6, ERLEC1, ERLIN1, ERLIN2, ERLN, ERMAP, ERMARD, ERMN, ERMP1, ERN1, ERN2, ERO1A, ERO1B, ERP29, ERP44,
ERRFI1, ERV3-1, ERVFRD-1, ERVK3-1, ESAM, ESCO1, ESCO2, ESD, ESF1, ESM1, ESPL1, ESPN, ESPNL, ESR2, ESRP1, ESRP2, ESRRA, ESRRB, ESRRG, ESS2, ESYT1, ESYT2, ESYT3, ETAA1, ETF1,
ETFA, ETFB, ETFBKMT, ETFDH, ETFRF1, ETHE1, ETNK1, ETNK2, ETNPPL, ETS1, ETS2, ETV1, ETV2, ETV3, ETV4, ETV5, ETV6, ETV7, EVA1A, EVA1B, EVA1C, EVC2, EVI2B, EVI5, EVI5L,
EVL, EVPL, EVPLL, EWSR1, EXD1, EXD2, EXD3, EXO1, EXOC1, EXOC2, EXOC3, EXOC3L1, EXOC3L2, EXOC3L4, EXOC4, EXOC5, EXOC6, EXOC6B, EXOC7, EXOC8, EXOG, EXOSC1, EXOSC10, EXOSC2, EXOSC3,
EXOSC4, EXOSC5, EXOSC6, EXOSC7, EXOSC8, EXOSC9, EXPH5, EXT1, EXT2, EXTL1, EXTL2, EXTL3, EYA1, EYA3, EYS, EZH1, EZH2, EZR, F10, F11, F11R, F12, F13B, F2, F2R,
F2RL1, F2RL2, F3, F5, F7, F8, F8A1, F9, FA2H, FAABTP, FAAH, FAAH2, FAAP100, FAAP20, FAAP24, FABP1, FABP3, FABP7, FADD, FADS1, FADS2, FADS3, FADS6, FAF1, FAF2,
FAH, FAHD1, FAHD2A, FAHD2B, FAIM, FAIM2, FAM107A, FAM107B, FAM110A, FAM110C, FAM111A, FAM111B, FAM114A1, FAM114A2, FAM117A, FAM117B, FAM120A, FAM120A2P, FAM120AOS, FAM120B, FAM120C, FAM124A, FAM124B, FAM131A, FAM131C,
FAM133A, FAM133B, FAM135A, FAM13A, FAM13B, FAM13C, FAM149A, FAM149B1, FAM151B, FAM153B, FAM156A, FAM161A, FAM161B, FAM162A, FAM167A, FAM168A, FAM168B, FAM169A, FAM171A1, FAM171A2, FAM171B, FAM174A, FAM174B, FAM174C, FAM177A1,
FAM178B, FAM182B, FAM184A, FAM185A, FAM186A, FAM186B, FAM187A, FAM193A, FAM193B, FAM194C, FAM199X, FAM204A, FAM20B, FAM20C, FAM216A, FAM217B, FAM219A, FAM219B, FAM220A, FAM221A, FAM221B, FAM222A, FAM222B, FAM227A, FAM227B,
FAM228A, FAM228B, FAM229B, FAM234A, FAM234B, FAM237A, FAM237B, FAM241A, FAM241B, FAM24B, FAM25A, FAM25C, FAM25G, FAM32A, FAM3A, FAM3B, FAM3C, FAM43A, FAM47E, FAM50A, FAM50B, FAM53A, FAM53B, FAM53C, FAM76A,
FAM76B, FAM78A, FAM81A, FAM81B, FAM86B1, FAM86C1P, FAM89A, FAM89B, FAM8A1, FAM90A1, FAM91A1, FAM9B, FAN1, FANCA, FANCB, FANCC, FANCD2, FANCD2OS, FANCE, FANCG, FANCI, FANCL, FANCM, FANK1, FAP,
FAR1, FAR2, FARP1, FARP2, FARS2, FARSA, FARSB, FAS, FASN, FASTK, FASTKD1, FASTKD2, FASTKD3, FASTKD4, FASTKD5, FAT1, FAT2, FAT4, FAU, FAXC, FAXDC2, FBF1, FBH1, FBL, FBLIM1,
FBLN1, FBLN2, FBLN5, FBLN7, FBN1, FBN2, FBN3, FBP1, FBRS, FBRSL1, FBXL12, FBXL13, FBXL14, FBXL16, FBXL17, FBXL18, FBXL19, FBXL2, FBXL20, FBXL3, FBXL5, FBXL6, FBXL7, FBXL8, FBXL9P,
FBXO10, FBXO11, FBXO15, FBXO16, FBXO17, FBXO2, FBXO21, FBXO22, FBXO24, FBXO25, FBXO27, FBXO28, FBXO3, FBXO30, FBXO31, FBXO32, FBXO33, FBXO34, FBXO36, FBXO38, FBXO4, FBXO41, FBXO42, FBXO44, FBXO45,
FBXO46, FBXO48, FBXO5, FBXO6, FBXO7, FBXO8, FBXO9, FBXW11, FBXW2, FBXW4, FBXW5, FBXW7, FBXW8, FBXW9, FCAMR, FCF1, FCGR3A, FCGRT, FCHO1, FCHO2, FCHSD1, FCHSD2, FCMR, FCRL6, FCRLA,
FCRLB, FCSK, FDFT1, FDPS, FDX1, FDX2, FDXACB1, FDXR, FECH, FEM1A, FEM1B, FEM1C, FEN1, FER, FER1L5, FERMT1, FERMT2, FERMT3, FERRY3, FES, FETUB, FEZ1, FEZ2, FEZF1, FFAR3,
FGA, FGB, FGD1, FGD2, FGD4, FGD6, FGF1, FGF11, FGF12, FGF13, FGF14, FGF18, FGF19, FGF2, FGF21, FGF22, FGF5, FGF9, FGFR1, FGFR1OP2, FGFR2, FGFR4, FGFRL1, FGG, FGGY,
FGL1, FGL2, FGR, FH, FHAD1, FHDC1, FHIP1A, FHIP1B, FHIP2A, FHIP2B, FHIT, FHL1, FHL2, FHL3, FHOD1, FIBCD1, FIBIN, FIBP, FICD, FIG4, FIGN, FIGNL1, FILIP1, FILIP1L, FIP1L1,
FIRRM, FIS1, FITM1, FITM2, FIZ1, FJX1, FKBP10, FKBP14, FKBP15, FKBP1A, FKBP1B, FKBP1C, FKBP2, FKBP3, FKBP4, FKBP5, FKBP7, FKBP8, FKBP9, FKBPL, FKRP, FKSG49, FKSG54, FKSG59, FKTN,
FLACC1, FLAD1, FLCN, FLI1, FLII, FLNA, FLNB, FLNC, FLOT1, FLOT2, FLRT2, FLRT3, FLT1, FLT3, FLT3LG, FLVCR1, FLVCR2, FLYWCH1, FLYWCH2, FMC1, FMN1, FMNL1, FMNL2, FMNL3, FMO1,
FMO3, FMO4, FMO5, FMR1, FN1, FN3K, FN3KRP, FNBP1, FNBP1L, FNBP4, FNDC1, FNDC11, FNDC3A, FNDC3B, FNDC4, FNDC5, FNDC7, FNDC8, FNIP1, FNIP2, FNTA, FNTB, FOCAD, FOLH1, FOLR1,
FOLR3, FOS, FOSB, FOSL1, FOSL2, FOXA1, FOXA2, FOXA3, FOXB2, FOXC1, FOXC2, FOXD1, FOXD3, FOXF1, FOXG1, FOXH1, FOXI3, FOXJ1, FOXJ2, FOXJ3, FOXK1, FOXK2, FOXL1, FOXL2NB, FOXM1,
FOXN2, FOXN3, FOXN4, FOXO1, FOXO3, FOXO4, FOXO6, FOXP1, FOXP2, FOXP4, FOXRED1, FOXRED2, FPGS, FPGT, FPR1, FPR2, FRA10AC1, FRAS1, FRAT1, FRAT2, FREM1, FRG1, FRK, FRMD3, FRMD4B,
FRMD5, FRMD6, FRMD8, FRMPD1, FRMPD2, FRRS1, FRRS1L, FRS2, FRS3, FRY, FRYL, FRZB, FSAF1, FSBP, FSCN1, FSCN2, FSD1, FSD1L, FSD2, FSIP1, FSIP2, FST, FSTL1, FSTL3, FSTL4,
FSTL5, FTCD, FTCDNL1, FTH1, FTL, FTMT, FTO, FTSJ1, FTSJ3, FUBP1, FUBP3, FUCA1, FUCA2, FUNDC1, FUNDC2, FUOM, FUS, FUT1, FUT3, FUT5, FUT6, FUT8, FUZ, FXN, FXR1,
FXR2, FXYD1, FXYD2, FXYD3, FXYD4, FXYD5, FXYD6, FXYD7, FYB2, FYCO1, FYN, FYRD1, FYTTD1, FZD1, FZD2, FZD3, FZD4, FZD5, FZD6, FZD7, FZD8, FZD9, FZR1, G0S2, G2E3,
G3BP1, G3BP2, G6PC1, G6PC3, G6PD, GAA, GAB1, GAB2, GAB3, GABARAP, GABARAPL1, GABARAPL2, GABBR1, GABBR2, GABPA, GABPB1, GABPB2, GABRA5, GABRB3, GABRE, GABRQ, GABRR1, GAD1, GAD2, GADD45A,
GADD45B, GADD45G, GADD45GIP1, GAK, GAL, GAL3ST2, GAL3ST3, GALC, GALE, GALK1, GALK2, GALM, GALNS, GALNT1, GALNT10, GALNT11, GALNT12, GALNT13, GALNT14, GALNT15, GALNT18, GALNT2, GALNT3, GALNT4, GALNT8,
GALNT9, GALP, GALR1, GALR2, GALR3, GALT, GAMT, GAN, GANAB, GANC, GAP43, GAPDH, GAPDHS, GAPVD1, GAR1, GAREM1, GAREM2, GARIN1B, GARIN2, GARIN5A, GARIN5B, GARNL3, GARRE1, GARS1, GART,
GAS2, GAS2L1, GAS2L2, GAS2L3, GAS7, GASK1A, GASK1B, GAST, GATA1, GATA2, GATA3, GATA4, GATA5, GATA6, GATAD1, GATAD2A, GATAD2B, GATB, GATC, GATD1, GATD3B, GATM, GBA1, GBA2, GBE1,
GBF1, GBP1, GBP2, GBP3, GBP5, GBP7, GBX1, GBX2, GC, GCA, GCAT, GCC1, GCC2, GCDH, GCFC2, GCG, GCH1, GCHFR, GCK, GCKR, GCLC, GCLM, GCN1, GCNT1, GCNT2,
GCNT3, GCSH, GDAP1, GDAP1L1, GDAP2, GDE1, GDF11, GDF15, GDF5, GDF5-AS1, GDF6, GDF9, GDI1, GDI2, GDNF, GDPD1, GDPD4, GDPD5, GDPGP1, GEM, GEMIN2, GEMIN4, GEMIN5, GEMIN6, GEMIN7,
GEMIN8, GEN1, GET1, GET3, GET4, GFAP, GFER, GFI1, GFI1B, GFM1, GFM2, GFOD1, GFOD2, GFPT1, GFPT2, GFRA1, GFRA2, GFRA3, GFUS, GFY, GGA1, GGA2, GGA3, GGACT, GGCT,
GGCX, GGH, GGN, GGNBP2, GGPS1, GGT1, GGT6, GGT7, GGTLC1, GH1, GH2, GHDC, GHITM, GHRHR, GID4, GID8, GIGYF1, GIGYF2, GIMAP2, GIMAP5, GIMAP8, GIN1, GINM1, GINS1, GINS2,
GINS3, GINS4, GIPC1, GIPC2, GIPC3, GIPR, GIT1, GIT2, GJA3, GJA9, GJB1, GJB2, GJB3, GJC1, GJD2, GJD3, GK, GK2, GK5, GKAP1, GLA, GLB1, GLB1L, GLB1L2, GLB1L3,
GLCCI1, GLCE, GLDC, GLDN, GLE1, GLG1, GLI1, GLI2, GLI3, GLI4, GLIPR1, GLIPR1L1, GLIPR1L2, GLIPR2, GLIS1, GLIS2, GLIS3, GLMP, GLO1, GLOD4, GLRA2, GLRA3, GLRB, GLRX, GLRX2,
GLRX3, GLRX5, GLS, GLS2, GLT8D1, GLT8D2, GLTP, GLTPD2, GLUD1, GLUL, GLYAT, GLYATL1, GLYCTK, GLYR1, GM2A, GMCL1, GMDS, GMEB1, GMEB2, GMFB, GMFG, GML, GMNC, GMNN, GMPPA,
GMPPB, GMPR, GMPR2, GMPS, GNA11, GNA12, GNA13, GNA14, GNAI1, GNAI2, GNAI3, GNAL, GNAO1, GNAQ, GNAS, GNAT2, GNAZ, GNB1, GNB1L, GNB2, GNB4, GNB5, GNE, GNG10, GNG12,
GNG2, GNG3, GNG4, GNG5, GNG7, GNGT2, GNL1, GNL2, GNL3, GNL3L, GNPAT, GNPDA1, GNPDA2, GNPNAT1, GNPTAB, GNPTG, GNS, GOLGA1, GOLGA2, GOLGA3, GOLGA4, GOLGA5, GOLGA6L2, GOLGA7, GOLGA7B,
GOLGA8A, GOLGA8B, GOLGB1, GOLIM4, GOLM1, GOLM2, GOLPH3, GOLPH3L, GOLT1A, GOLT1B, GON4L, GON7, GOPC, GORAB, GORASP1, GORASP2, GOSR1, GOSR2, GOT1, GOT2, GP6, GPAA1, GPALPP1, GPAM, GPANK1,
GPAT3, GPAT4, GPATCH11, GPATCH2, GPATCH2L, GPATCH3, GPATCH4, GPATCH8, GPBP1, GPBP1L1, GPC1, GPC2, GPC3, GPC5, GPC6, GPCPD1, GPD1, GPD1L, GPD2, GPER1, GPHN, GPHRA, GPHRB, GPI, GPKOW,
GPLD1, GPM6A, GPN1, GPN2, GPN3, GPNMB, GPR101, GPR107, GPR108, GPR132, GPR137, GPR137B, GPR137C, GPR143, GPR146, GPR148, GPR149, GPR15, GPR150, GPR153, GPR155, GPR156, GPR157, GPR158, GPR160,
GPR162, GPR17, GPR176, GPR180, GPR183, GPR19, GPR20, GPR21, GPR3, GPR37, GPR37L1, GPR39, GPR50, GPR62, GPR63, GPR75, GPR85, GPR87, GPRASP3, GPRC5A, GPRC5C, GPRIN1, GPRIN2, GPS1, GPS2,
GPSM1, GPSM2, GPSM3, GPT, GPT2, GPX1, GPX2, GPX3, GPX4, GPX5, GPX8, GRAMD1A, GRAMD1B, GRAMD1C, GRAMD2A, GRAMD2B, GRAMD4, GRAP2, GRB10, GRB14, GRB2, GRB7, GREB1, GREB1L, GREM1,
GREM2, GRHL2, GRHL3, GRHPR, GRIA2, GRIA4, GRID2, GRID2IP, GRIFIN, GRIK1, GRIK2, GRIK3, GRIK4, GRIN1, GRIN2A, GRIN2B, GRINA, GRIP1, GRIP2, GRIPAP1, GRK2, GRK3, GRK4, GRK5, GRK6,
GRM1, GRM2, GRM3, GRM4, GRM6, GRM7, GRM8, GRN, GRPEL1, GRPEL2, GRSF1, GRWD1, GRXCR2, GSAP, GSDMA, GSDMC, GSDMD, GSDME, GSE1, GSG1L, GSK3A, GSK3B, GSKIP, GSN, GSPT1,
GSPT2, GSR, GSS, GSTA4, GSTCD, GSTK1, GSTM2, GSTM4, GSTO1, GSTO2, GSTP1, GSTT4, GSTZ1, GTF2A1, GTF2A1L, GTF2A2, GTF2B, GTF2E1, GTF2E2, GTF2F1, GTF2F2, GTF2H1, GTF2H2C, GTF2H3, GTF2H4,
GTF2H5, GTF2I, GTF2IRD1, GTF3A, GTF3C1, GTF3C2, GTF3C3, GTF3C4, GTF3C5, GTF3C6, GTPBP1, GTPBP10, GTPBP2, GTPBP3, GTPBP4, GTPBP6, GTPBP8, GTSE1, GTSF1, GTSF1L, GUCA2A, GUCA2B, GUCD1, GUCY1A1, GUCY1A2,
GUCY1B1, GUF1, GUK1, GULP1, GUSB, GVQW3, GXYLT1, GXYLT2, GYG1, GYPA, GYPB, GYPC, GYPE, GYS1, GYS2, GZF1, GZMB, H1-0, H1-10, H1-2, H1-3, H1-4, H1-5, H2AC11, H2AC12,
H2AC14, H2AC18, H2AC20, H2AC21, H2AC25, H2AC4, H2AC6, H2AC7, H2AJ, H2AX, H2AZ1, H2AZ2, H2BC11, H2BC12, H2BC13, H2BC15, H2BC17, H2BC21, H2BC26, H2BC3, H2BC4, H2BC5, H3-3A, H3-4, H3-5,
H3C1, H4C1, H6PD, HAAO, HABP2, HABP4, HACD1, HACD2, HACD3, HACD4, HACE1, HACL1, HACL2, HADH, HADHA, HADHB, HAGH, HAGHL, HAL, HAMP, HAO1, HAO2, HAP1, HAPLN1, HAPLN3,
HAPSTR1, HARBI1, HARS1, HARS2, HAS1, HAS2, HAS3, HASPIN, HAT1, HAUS2, HAUS3, HAUS4, HAUS5, HAUS6, HAUS7, HAUS8, HAVCR1, HAX1, HBE1, HBEGF, HBG2, HBM, HBP1, HBQ1, HBS1L,
HCCS, HCFC1, HCFC1R1, HCFC2, HCK, HCN1, HCN2, HCN3, HCN4, HCRTR1, HDAC1, HDAC10, HDAC11, HDAC2, HDAC3, HDAC4, HDAC5, HDAC6, HDAC7, HDAC8, HDAC9, HDDC2, HDDC3, HDGF, HDGFL2,
HDGFL3, HDHD2, HDHD3, HDHD5, HDIP1, HDLBP, HEATR1, HEATR3, HEATR5A, HEATR5B, HEATR6, HEBP1, HEBP2, HECA, HECTD1, HECTD2, HECTD3, HECTD4, HECW1, HECW2, HEG1, HELB, HELLS, HELQ, HELT,
HELZ, HELZ2, HEMGN, HEMK1, HEMK2, HENMT1, HEPACAM2, HEPH, HEPN1, HERC1, HERC3, HERC4, HERC5, HERC6, HERPUD1, HERPUD2, HES1, HES2, HES4, HES6, HES7, HESX1, HEXA, HEXB, HEXD,
HEXIM1, HEXIM2, HEY2, HEYL, HFE, HFM1, HGD, HGFAC, HGH1, HGS, HGSNAT, HHAT, HHEX, HHIP, HHIPL2, HIBADH, HIBCH, HIC1, HID1, HIF1A, HIF1AN, HIF3A, HIGD1A, HIGD2A, HIGD2B,
HIKESHI, HILPDA, HINFP, HINT1, HINT2, HINT3, HIP1, HIP1R, HIPK1, HIPK2, HIPK3, HIRA, HIRIP3, HIVEP1, HIVEP2, HIVEP3, HJURP, HJV, HK1, HK2, HK3, HKDC1, HLA-B, HLA-DMA, HLA-DMB,
HLA-DOB, HLA-DPA1, HLA-DPB1, HLA-F, HLA-G, HLCS, HLF, HLTF, HLX, HM13, HMBOX1, HMBS, HMCES, HMCN1, HMCN2, HMG20A, HMG20B, HMGA1, HMGA2, HMGB1, HMGB2, HMGB3, HMGCL, HMGCLL1, HMGCR,
HMGCS1, HMGCS2, HMGN1, HMGN2, HMGN3, HMGN4, HMGN5, HMGXB3, HMMR, HMOX1, HMOX2, HMSD, HMX3, HNF1A, HNF1B, HNF4A, HNF4G, HNMT, HNRNPA0, HNRNPA1, HNRNPA2B1, HNRNPA3, HNRNPAB, HNRNPC, HNRNPD,
HNRNPDL, HNRNPF, HNRNPH1, HNRNPH2, HNRNPH3, HNRNPK, HNRNPL, HNRNPLL, HNRNPM, HNRNPR, HNRNPU, HNRNPUL1, HNRNPUL2, HNRNPUL2-BSCL2, HOATZ, HOGA1, HOMER1, HOMER2, HOMER3, HOMEZ, HOOK1, HOOK2, HOOK3, HOPX, HORMAD1,
HOXA1, HOXA10, HOXA11, HOXA13, HOXA4, HOXA5, HOXA6, HOXA7, HOXA9, HOXB2, HOXB3, HOXB5, HOXB6, HOXB7, HOXB8, HOXB9, HOXC10, HOXC13, HOXC4, HOXC5, HOXC6, HOXC8, HOXC9, HOXD1, HOXD10,
HOXD11, HOXD12, HOXD13, HOXD3, HOXD8, HOXD9, HP, HP1BP3, HPCAL1, HPCAL4, HPD, HPF1, HPGD, HPN, HPR, HPRT1, HPS1, HPS3, HPS4, HPS5, HPS6, HPSE, HPX, HR, HRAS,
HRCT1, HRG, HRH1, HRK, HROB, HS1BP3, HS2ST1, HS3ST1, HS3ST3A1, HS3ST3B1, HS6ST1, HS6ST3, HSBP1, HSBP1L1, HSCB, HSD11B1, HSD11B1L, HSD11B2, HSD17B1, HSD17B10, HSD17B11, HSD17B12, HSD17B13, HSD17B14, HSD17B2,
HSD17B3, HSD17B4, HSD17B6, HSD17B7, HSD17B8, HSD3B7, HSDL1, HSDL2, HSF1, HSF2, HSF2BP, HSF4, HSH2D, HSP90AA1, HSP90AB1, HSP90B1, HSPA12A, HSPA13, HSPA14, HSPA1A, HSPA1B, HSPA1L, HSPA2, HSPA4, HSPA4L,
HSPA5, HSPA6, HSPA8, HSPA9, HSPB1, HSPB2, HSPB2-C11orf52, HSPB3, HSPB6, HSPB7, HSPB8, HSPB9, HSPBAP1, HSPBP1, HSPD1, HSPE1, HSPE1-MOB4, HSPG2, HSPH1, HTATIP2, HTATSF1, HTD2, HTR1B, HTR1D, HTR1F,
HTR3A, HTR3E, HTR4, HTR5A, HTR7, HTRA2, HTT, HUS1, HUS1B, HUWE1, HYAL1, HYAL2, HYAL3, HYCC1, HYCC2, HYDIN, HYI, HYKK, HYOU1, HYPK, IAH1, IAPP, IARS1, IARS2, IBA57,
IBTK, ICA1, ICA1L, ICAM1, ICAM2, ICAM3, ICAM5, ICE1, ICE2, ICMT, ID1, ID2, ID3, ID4, IDE, IDH1, IDH2, IDH3A, IDH3B, IDH3G, IDI1, IDNK, IDO1, IDS, IDUA,
IER2, IER3, IER3IP1, IER5, IER5L, IFFO1, IFFO2, IFI16, IFI27, IFI27L1, IFI27L2, IFI30, IFI35, IFI44, IFI44L, IFI6, IFIH1, IFIT1, IFIT2, IFIT3, IFITM10, IFITM2, IFITM3, IFNAR1, IFNAR2,
IFNG, IFNGR1, IFNL1, IFNL4, IFNLR1, IFRD1, IFRD2, IFT122, IFT140, IFT172, IFT20, IFT22, IFT25, IFT27, IFT38, IFT43, IFT46, IFT52, IFT54, IFT56, IFT57, IFT70A, IFT70B, IFT74, IFT80,
IFT81, IFT88, IFTAP, IGBP1, IGDCC4, IGF1, IGF1R, IGF2, IGF2BP1, IGF2BP2, IGF2BP3, IGF2R, IGFBP1, IGFBP2, IGFBP3, IGFBP6, IGFBP7, IGFL1, IGFL2, IGFL4, IGFLR1, IGFN1, IGHMBP2, IGHV1-3, IGHV3-48,
IGKV6D-41, IGLV1-36, IGLV1-47, IGLV1-51, IGLV2-8, IGLV3-10, IGLV3-12, IGLV3-19, IGLV3-21, IGLV3-22, IGLV3-25, IGLV4-69, IGLV6-57, IGLV9-49, IGSF1, IGSF11, IGSF21, IGSF22, IGSF23, IGSF3, IGSF8, IGSF9, IGSF9B, IHH, IK,
IKBIP, IKBKB, IKBKE, IKBKG, IKZF1, IKZF2, IKZF3, IKZF4, IKZF5, IL10RA, IL11, IL11RA, IL12A, IL12B, IL12RB2, IL13, IL13RA1, IL13RA2, IL15, IL15RA, IL16, IL17B, IL17C, IL17D, IL17RA,
IL17RB, IL17RC, IL17RD, IL17RE, IL17REL, IL18, IL18R1, IL18RAP, IL1B, IL1R1, IL1R2, IL1RAP, IL1RN, IL2, IL20, IL20RB, IL21R, IL22RA1, IL23A, IL24, IL27, IL31RA, IL32, IL33, IL34,
IL36A, IL36R, IL40, IL4I1, IL4R, IL5, IL5RA, IL6, IL6R, IL6ST, IL7, IL7R, IL9R, ILDR1, ILDR2, ILF2, ILF3, ILK, ILKAP, ILRUN, IMMP1L, IMMP2L, IMMT, IMP3, IMP4,
IMPA1, IMPA2, IMPACT, IMPDH2, IMPG1, INAFM1, INAFM2, INAVA, INCA1, INF2, ING1, ING2, ING3, ING4, ING5, INHA, INHBA, INHBB, INHBC, INHBE, INIP, INKA1, INKA2, INO80, INO80B,
INO80B-WBP1, INO80C, INO80D, INO80E, INPP1, INPP4A, INPP4B, INPP5A, INPP5B, INPP5D, INPP5E, INPP5F, INPP5J, INPP5K, INPPL1, INSC, INSIG1, INSIG2, INSL6, INSR, INSRR, INSYN1, INTS1, INTS10, INTS11,
INTS12, INTS13, INTS14, INTS15, INTS2, INTS3, INTS4, INTS5, INTS6, INTS6L, INTS7, INTS8, INTS9, INTU, INVS, IP6K1, IP6K2, IPMK, IPO11, IPO13, IPO4, IPO5, IPO7, IPO8, IPO9,
IPPK, IQANK1, IQCB1, IQCC, IQCE, IQCF1, IQCF3, IQCH, IQCJ, IQCK, IQCM, IQCN, IQGAP1, IQGAP2, IQGAP3, IQSEC1, IQSEC2, IQSEC3, IQUB, IRAG1, IRAK1, IRAK1BP1, IRAK2, IRAK3, IRAK4
